# meiosis I

Organism: Caenorhabditis elegans
Source: Gene Ontology annotations
Aspect: biological process
Evidence codes: IEA electronic annotation; IMP mutant phenotype

The first meiotic nuclear division in which homologous chromosomes are paired and segregated from each other, producing two haploid daughter nuclei.

Genes annotated directly (3):
- msh-5 (MutS protein homolog 5): involved in, IEA
- ima-3 (Importin subunit alpha-3): involved in, IMP PMID:11311162
- him-14 (MutS protein homolog him-14): involved in, IEA

Further genes annotated to more specific terms (53):
- scc-2 (Nipped-B-like protein scc-2)
- zhp-4 (Zip homologous protein 4)
- F35H10.5 (Centromere protein X)
- pch-2 (Putative pachytene checkpoint protein 2)
- syp-2 (Biogenesis of lysosome-related organelles complex 1 subunit 1)
- R05D3.12 (DNA topoisomerase 2;Putative DNA topoisomerase 2, mitochondrial)
- cin-4 (DNA topoisomerase-like protein cin-4)
- spo-11 (DNA topoisomerase (ATP-hydrolyzing);Meiotic recombination protein spo-11)
- htp-2 (HORMA domain-containing protein)
- him-6 (RecQ-like DNA helicase blm-1)
- knl-1 (Outer kinetochore KNL1 complex subunit knl-1)
- scc-3 (Cohesin subunit scc-3)
- rmh-1 (RecQ-mediated genome instability protein 1 homolog)
- slx-1 (Structure-specific endonuclease subunit SLX1 homolog)
- him-5 (High Incidence of Males (increased X chromosome loss))
- top-3A (DNA topoisomerase 3)
- meic-1 (Gamma-tubulin complex component)
- lis-1 (Lissencephaly-1 homolog)
- rfs-1 (RAD51-like protein 1)
- rec-8 (Meiotic recombination protein rec-8)
- rad-54.B (DNA repair and recombination protein RAD54-like)
- htp-3 (HORMA domain-containing protein)
- gei-17 (E3 SUMO-protein ligase gei-17)
- syp-4 (Synaptonemal complex protein 4)
- zhp-2 (Zip homologous protein 2)
- zhp-3 (Zip homologous protein 3)
- rad-51 (DNA repair protein RAD51 homolog)
- fcd-2 (FANCD2)
- rad-54.L (DNA repair and recombination protein RAD54-like)
- rmh-2 (RecQ-mediated genome instability protein 1)
- zhp-1 (Zip homologous protein 1)
- top-2 (DNA topoisomerase 2 top-2)
- R06C7.2 (BEN domain-containing protein)
- syp-3 (Synaptonemal complex protein 3)
- dog-1 (Helicase ATP-binding domain-containing protein)
- htp-1 (HORMA domain-containing protein)
- pph-4.1 (Serine/threonine-protein phosphatase 4 catalytic subunit 1)
- rmif-2 (RecQ-mediated genome instability protein 2 homolog)
- syp-5 (ING domain-containing protein;PH domain-containing protein)
- cosa-1 (Cyclin N-terminal domain-containing protein)
- eme-1 (Crossover junction endonuclease MUS81;ERCC4 domain-containing protein)
- him-17 (High Incidence of Males (increased X chromosome loss))
- lem-3 (Ankyrin repeat and LEM domain-containing protein 1 homolog)
- Y48E1C.1 (Centromere protein S;Eukaryotic translation initiation factor 3 30 kDa subunit)
- mus-81 (Crossover junction endonuclease MUS81)
- rec-1 (uncharacterized protein)
- xpf-1 (DNA repair endonuclease XPF)
- helq-1 (Helicase POLQ-like)
- spd-3 (Spindle defective protein 3)
- him-18 (SAP domain-containing protein)
- scc-1 (Sister chromatid cohesion protein 1)
- him-3 (HORMA domain-containing protein)
- smc-5 (Structural maintenance of chromosomes protein 5)

Identifier: GO:0007127
Synonyms: meiosis I nuclear division
Parent terms: is a meiosis I cell cycle process; is a meiotic nuclear division
Child terms with annotated genes: reciprocal meiotic recombination (49); male meiosis I (1); female meiosis I (1); homologous chromosome segregation (27)
